# Opsismodysplasia ORPHA:2746

Organism: Homo sapiens
Source: Enrichr library Orphanet Augmented 2021
Set type: genes associated with a disease
Resource: http://www.orphadata.org/

Genes (101):
- GNB2 (G protein subunit beta 2)
- CLCN7 (Cl-/H+ antiporter 7)
- NUMA1 (nuclear mitotic apparatus protein 1)
- TBC1D9B (TBC1 domain family member 9B)
- RPS6KA4 (ribosomal protein S6 kinase A4)
- PGAP6 (post-GPI attachment to proteins 6)
- INTS1 (integrator complex subunit 1)
- LZTS2 (leucine zipper tumor suppressor 2)
- ATXN2L (ataxin 2 like)
- ZNF316 (zinc finger protein 316)
- EDC4 (enhancer of mRNA decapping 4)
- TRAF7 (TNF receptor associated factor 7)
- CIC (capicua transcriptional repressor)
- NDOR1 (NADPH dependent diflavin oxidoreductase 1)
- TELO2 (telomere maintenance 2)
- STRN4 (striatin 4)
- SCYL1 (SCY1 like pseudokinase 1)
- DVL3 (dishevelled segment polarity protein 3)
- SCAF1 (SR-related CTD associated factor 1)
- SYMPK (symplekin scaffold protein)
- ARFGAP1 (ARF GTPase activating protein 1)
- TNRC18 (trinucleotide repeat containing 18)
- ACTN4 (actinin alpha 4)
- ATP13A1 (ATPase 13A1)
- SMG5 (SMG5 nonsense mediated mRNA decay factor)
- AKT1 (AKT serine/threonine kinase 1)
- AP3D1 (adaptor related protein complex 3 subunit delta 1)
- ZNF777 (zinc finger protein 777)
- FAAP100 (FA core complex associated protein 100)
- ZNF282 (zinc finger protein 282)
- NEURL4 (neuralized E3 ubiquitin protein ligase 4)
- PPP1R12C (protein phosphatase 1 regulatory subunit 12C)
- CENPB (centromere protein B)
- DCAF15 (DDB1 and CUL4 associated factor 15)
- SBNO2 (strawberry notch homolog 2)
- BTBD2 (BTB domain containing 2)
- REXO1 (RNA exonuclease 1 homolog)
- CEP131 (centrosomal protein 131)
- ANKRD52 (ankyrin repeat domain 52)
- AP2A1 (adaptor related protein complex 2 subunit alpha 1)
- USP19 (ubiquitin specific peptidase 19)
- ZNF768 (zinc finger protein 768)
- RFNG (RFNG O-fucosylpeptide 3-beta-N-acetylglucosaminyltransferase)
- ERF (ETS2 repressor factor)
- LEMD2 (LEM domain nuclear envelope protein 2)
- BAG6 (BAG cochaperone 6)
- BLTP2 (bridge-like lipid transfer protein family member 2)
- INPPL1 (inositol polyphosphate phosphatase like 1)
- WIZ (WIZ zinc finger)
- INO80E (INO80 complex subunit E)
- MGAT4B (alpha-1,3-mannosyl-glycoprotein 4-beta-N-acetylglucosaminyltransferase B)
- PRR12 (proline rich 12)
- REPIN1 (replication initiator 1)
- PTOV1 (PTOV1 extended AT-hook containing adaptor protein)
- PRRC2A (proline rich coiled-coil 2A)
- TMEM94 (transmembrane protein 94)
- FBXL19 (F-box and leucine rich repeat protein 19)
- PRKCSH (PRKCSH beta subunit of glucosidase II)
- PLXNB2 (plexin B2)
- CIZ1 (CDKN1A interacting zinc finger protein 1)
- SLC4A2 (solute carrier family 4 member 2)
- PCNX3 (pecanex 3)
- SLC2A4RG (SLC2A4 regulator)
- CUL7 (cullin 7)
- SART1 (spliceosome associated factor 1, recruiter of U4/U6.U5 tri-snRNP)
- UPF1 (UPF1 RNA helicase and ATPase)
- HSF1 (heat shock transcription factor 1)
- ZDHHC8 (zDHHC palmitoyltransferase 8)
- ZNF865 (zinc finger protein 865)
- LZTR1 (leucine zipper like post translational regulator 1)
- SBF1 (SET binding factor 1)
- TAOK2 (TAO kinase 2)
- TMEM259 (transmembrane protein 259)
- GANAB (glucosidase II alpha subunit)
- MTA1 (metastasis associated 1)
- GLI4 (GLI family zinc finger 4)
- SCRIB (scribble planar cell polarity protein)
- PTPN23 (protein tyrosine phosphatase non-receptor type 23)
- RABL6 (RAB, member RAS oncogene family like 6)
- TBC1D10B (TBC1 domain family member 10B)
- SNRNP70 (small nuclear ribonucleoprotein U1 subunit 70)
- CPSF1 (cleavage and polyadenylation specific factor 1)
- DNM2 (dynamin 2)
- ABCD1 (ATP binding cassette subfamily D member 1)
- CSNK1G2 (casein kinase 1 gamma 2)
- MLLT1 (MLLT1 super elongation complex subunit)
- ATXN7L3 (ataxin 7 like 3)
- SEC16A (SEC16 homolog A, endoplasmic reticulum export factor)
- U2AF2 (U2 small nuclear RNA auxiliary factor 2)
- PIEZO1 (piezo type mechanosensitive ion channel component 1 (Er blood group))
- RNF40 (ring finger protein 40)
- PLCB3 (phospholipase C beta 3)
- ZNF598 (zinc finger protein 598, E3 ubiquitin ligase)
- PPP1R9B (protein phosphatase 1 regulatory subunit 9B)
- SLC38A10 (solute carrier family 38 member 10)
- NACC1 (nucleus accumbens associated 1)
- TEKTIP1 (tektin bundle interacting protein 1)
- CAPN15 (calpain 15)
- KHSRP (KH-type splicing regulatory protein)
- NELFB (negative elongation factor complex member B)
- HNRNPUL1 (heterogeneous nuclear ribonucleoprotein U like 1)
